Organism: Mus musculus
Source: Gene Ontology annotations
Aspect: molecular function
Evidence codes: IBA biological aspect of ancestor; IEA electronic annotation; ISO sequence orthology

Genes annotated directly (2):
- Cckbr: enables, IBA; IEA
- Cckar: enables, IEA; IBA; ISO

GO term: cholecystokinin receptor activity
Combining with cholecystokinin and transmitting the signal across the membrane by activating an associated G-protein to initiate a change in cell activity. Cholecystokinin can act as a neuropeptide or as a gastrointestinal hormone.
Identifier: GO:0004951
Synonyms: CCK receptor activity
Parent terms: is a G protein-coupled peptide receptor activity
